Organism: Danio rerio
Source: Gene Ontology annotations
Aspect: cellular component
Evidence codes: IEA electronic annotation; ISS sequence or structural similarity

Genes annotated directly (2):
- mettl1: part of, ISS; IEA
- wdr4 (WD repeat domain 4): part of, ISS

GO term: tRNA (m7G46) methyltransferase complex
A protein complex involved in the catalysis of the formation of the modified nucleotide 7-methylguanine (at position 46 in certain tRNAs, such as tRNA(phe) and tRNA(met). In yeast, it is a heterotetramer of two subunits, Trm8 (catalytic) and Trm82 (WD repeat).
Identifier: GO:0106143
Synonyms: Trm8-Trm82 complex; tRNA (m7G46) methyltransferase; tRNA m7G methylation complex
Parent terms: is a tRNA methyltransferase complex
